Disease: cannabis abuse
Species: Rattus norvegicus
Database: Alliance of Genome Resources disease annotations
Description: A substance abuse that involves the recurring use of cannabis despite negative consequences.
Identifier: DOID:9505
Synonyms: cannabis related disorder; cannabis use disorder; hashish abuse; marihuana abuse; marijuana abuse
Parent terms: is a substance abuse
Evidence codes: IEA electronic annotation; IEP expression pattern; IMP mutant phenotype

Associated genes (11):
- Comt (catechol-O-methyltransferase): implicated via orthology, IEA based on COMT (Hsa)
- Nrg1 (neuregulin 1): marker via orthology, IEA based on NRG1 (Hsa)
- Grin2b (glutamate ionotropic receptor NMDA type subunit 2B): implicated, IMP PMID:21187978
- Gria2 (glutamate ionotropic receptor AMPA type subunit 2): implicated, IMP PMID:21187978
- Cnr1 (cannabinoid receptor 1): implicated, IMP PMID:21187978
- Bdnf (brain-derived neurotrophic factor): marker, IEP PMID:22083592
- Bche (butyrylcholinesterase): marker via orthology, IEA based on BCHE (Hsa)
- Ngf (nerve growth factor): marker via orthology, IEA based on NGF (Hsa)
- Ntrk2 (neurotrophic receptor tyrosine kinase 2): marker, IEP PMID:22083592
- Trpv1 (transient receptor potential cation channel, subfamily V, member 1): implicated via orthology, IEA based on TRPV1 (Hsa)
- Drd4 (dopamine receptor D4): implicated via orthology, IEA based on DRD4 (Hsa)
